Organism: Saccharomyces cerevisiae
Source: YeastCyc, ConsensusPathDB

Genes (4):
- ECI1 (dodecenoyl-CoA isomerase)
- FOX2 (bifunctional hydroxyacyl-CoA dehydrogenase/enoyl-CoA hydratase FOX2)
- POT1 (acetyl-CoA C-acyltransferase)
- POX1 (acyl-CoA oxidase)

Pathway: 9-cis, 11-trans-octadecadienoyl-CoA degradation (isomerase-dependent)
